Compound: dienestrol
Species: Homo sapiens
Database: DSigDB
Evidence: PubChem bioassay activity

Targets (11):
- ADRB2 (adrenoceptor beta 2): Potency 1.4581 uM
- PPARG (peroxisome proliferator activated receptor gamma): Potency 29.847 uM
- AR (androgen receptor): Ratio Potency (uM) 10.609 uM
- ALOX15 (arachidonate 15-lipoxygenase): Potency 25.1189 uM
- NR1H4 (nuclear receptor subfamily 1 group H member 4)
- NFE2L2 (NFE2 like bZIP transcription factor 2): Ratio Potency (uM) 13.3322 uM; Potency 14.9589 uM
- GMNN (geminin DNA replication inhibitor): Potency 4.6109 uM
- CYP3A4 (cytochrome P450 family 3 subfamily A member 4): Potency 7.9433 uM
- HSPB1 (heat shock protein family B (small) member 1): Ratio Potency (uM) 33.4889 uM
- ESR1 (estrogen receptor 1): Potency 0.0003 uM; Potency 0.0006 uM; Ratio Potency (uM) 0.000810089 uM; EC50 13.2415 uM
- NR3C1 (nuclear receptor subfamily 3 group C member 1)
